Disease: cranial dysinnervation disorder, congenital, with absent corneal reflex and developmental delay
Species: Homo sapiens
Database: GenCC gene-disease validity submissions
Identifier: MONDO:0957563

Genes (1):
- NEUROG1 (neurogenin 1): strong (autosomal recessive, PanelApp Australia) PMID:23419067 PMID:26077850
